microRNA set: GO0030261 chromosome condensation
Species: Homo sapiens
Database: miEAA, miRWalk GO mature

microRNAs (43):
hsa-miR-615-3p, hsa-miR-328-3p, hsa-miR-93-3p, hsa-miR-98-5p, hsa-miR-15b-5p, hsa-let-7b, hsa-miR-34b-3p, hsa-miR-370-3p, hsa-let-7a-5p, hsa-miR-124-3p, hsa-let-7c, hsa-let-7e-5p, hsa-miR-140-3p, hsa-miR-185-5p, hsa-miR-92a-3p, hsa-let-7e, hsa-miR-423-3p, hsa-miR-1260b, hsa-miR-24-3p, hsa-miR-21-5p, hsa-miR-125b-5p, hsa-miR-744-5p, hsa-miR-26b-5p, hsa-miR-1-3p, hsa-let-7b-5p,
hsa-let-7c-5p, hsa-miR-760, hsa-let-7g-5p, hsa-miR-320a-3p, hsa-miR-34c-5p, hsa-let-7d-5p, hsa-miR-26a-5p, hsa-miR-16-5p, hsa-let-7g, hsa-let-7f-5p, hsa-miR-590-3p, hsa-miR-204-5p, hsa-miR-31-5p, hsa-miR-149-5p, hsa-miR-34a-5p, hsa-miR-339-5p, hsa-miR-193b-3p, hsa-miR-663a
